# Neurotrophins (NTF)

Organism: Homo sapiens
Source: HGNC gene groups

References: PMID:22367796.

Members (7):
BDNF, NGF, NTF3, NTF4, NTF6A, NTF6B, NTF6G

Identifier: HGNC group 1585
Parent terms: subgroup of Receptor ligands
